Relations of Homo sapiens CDCA3 in curated interaction databases, through Pathway Commons

CDCA3 interacts with ACE2 (BioGRID) [PMID 34709727]; AFDN (BioGRID) [PMID 34079125]; AHCY (IntAct) [PMID 28877994]; AIFM1 (IntAct/BioGRID) [PMID 29568061, 34079125]; AKAP1 (BioGRID) [PMID 34079125]; ALK (IntAct/BioGRID) [PMID 35384245]; ANPEP (BioGRID) [PMID 34709727]; APEX1 (BioGRID) [PMID 28986522]; APP (BioGRID) [PMID 21832049]; ARF4 (BioGRID) [PMID 35844135]; ARF6 (BioGRID) [PMID 34079125]; ARL14 (BioGRID) [PMID 35844135]; ARL15 (BioGRID) [PMID 35844135]; ARL5A (BioGRID) [PMID 35844135]; ATF2 (BIND) [PMID 15546613]; ATG16L1 (BioGRID) [PMID 37689310]; ATG9A (BioGRID) [PMID 34369648]; ATP6V0D2 (BioGRID) [PMID 33961781]; ATP6V1C1 (IntAct/BioGRID) [PMID 26186194, 28514442]; AXL (IntAct/BioGRID) [PMID 35384245]; B3GAT1 (BioGRID) [PMID 34079125]; BAG3 (BioGRID) [PMID 23824909]; BCL11A (IntAct/BioGRID) [PMID 21988832]; BCL6 (BIND) [PMID 15531890]; C11orf52 (BioGRID) [PMID 34079125].
CDCA3 interacts with CANX (IntAct/BioGRID) [PMID 29568061]; CAV1 (BioGRID) [PMID 34079125]; CCDC6 (BioGRID) [PMID 35384245]; CCR1 (IntAct/BioGRID) [PMID 28514442, 33961781]; CDC27 (BioGRID) [PMID 33961781]; CDC42 (BioGRID) [PMID 31871319]; CDH1 (BioGRID) [PMID 25468996]; CDK5R1 (BioGRID) [PMID 33961781]; CERS2 (BioGRID) [PMID 33961781]; CFTR (IntAct) [PMID 36012204]; CHMP4A (IntAct/BioGRID) [PMID 28514442, 33961781]; CHORDC1 (IntAct/BioGRID) [PMID 26496610]; CIR1 (IntAct/BioGRID) [PMID 28514442, 33961781]; CKAP4 (BioGRID) [PMID 34079125]; COX14 (IntAct/BioGRID) [PMID 29568061]; COX4I1 (IntAct/BioGRID) [PMID 29568061, 34079125]; CREBBP (BIND) [PMID 15616580]; CS (BioGRID) [PMID 34079125]; CTDNEP1 (BioGRID) [PMID 26186194, 33961781]; CTDSP1 (IntAct/BioGRID/HPRD) [PMID 16189514, 25416956, 26186194, 27880917, 28514442, 31515488 and 2 more]; CTDSP2 (IntAct/BioGRID) [PMID 21516116, 25416956, 26186194, 27880917, 28514442, 32296183 and 1 more]; CTDSPL (IntAct/BioGRID) [PMID 26186194, 27880917, 28514442, 32296183, 33961781]; CTTN (IntAct) [PMID 28877994]; CUL1 (BioGRID/HPRD) [PMID 12679038]; CXADR (BioGRID) [PMID 34079125].
CDCA3 interacts with CYP2S1 (IntAct/BioGRID) [PMID 28514442, 33961781]; DDR1 (IntAct/BioGRID) [PMID 35384245]; DERL1 (BioGRID) [PMID 34079125]; DIRAS3 (BioGRID) [PMID 34079125]; DNAJC5 (BioGRID) [PMID 33957083]; DNAJC5B (BioGRID) [PMID 33957083]; E2F1 (BIND) [PMID 11799066, 11799067]; E2F4 (BIND) [PMID 11799066, 11799067, 15525513, 15782160]; EBAG9 (BioGRID) [PMID 34079125]; EGFR (IntAct/BioGRID) [PMID 35384245]; ELOVL5 (BioGRID) [PMID 34079125]; ELP3 (BIND) [PMID 15616580]; EMD (BioGRID) [PMID 34079125]; EPHA3 (IntAct/BioGRID) [PMID 35384245]; EPHA5 (IntAct/BioGRID) [PMID 35384245]; EPHA7 (IntAct/BioGRID) [PMID 35384245]; EPHB2 (IntAct/BioGRID) [PMID 35384245]; EPHB6 (IntAct/BioGRID) [PMID 35384245]; EZR (BioGRID) [PMID 34079125]; FGFR1 (IntAct/BioGRID) [PMID 35384245]; FGFR2 (IntAct/BioGRID) [PMID 35384245]; FGFR4 (IntAct/BioGRID) [PMID 35384245]; FIS1 (BioGRID) [PMID 32877691]; FKBP8 (BioGRID) [PMID 32877691]; FLOT1 (BioGRID) [PMID 33961781, 34079125].
CDCA3 interacts with FLOT2 (BioGRID) [PMID 33961781]; FOXO3 (BIND) [PMID 15084260]; FZR1 (IntAct/BioGRID) [PMID 26186194, 28514442, 33306668, 33961781]; GJA1 (BioGRID) [PMID 34079125]; GJD3 (BioGRID) [PMID 34079125]; GSX1 (BioGRID) [PMID 33961781]; GTF2H5 (IntAct/BioGRID) [PMID 26496610]; H3-3A (BIND) [PMID 15616580]; H3-3B (BIND) [PMID 15616580]; H3-4 (BIND) [PMID 16025112]; H4C1 (BIND) [PMID 15616580]; H4C11 (BIND) [PMID 15616580]; H4C12 (BIND) [PMID 15616580]; H4C13 (BIND) [PMID 15616580]; H4C14 (BIND) [PMID 15616580]; H4C15 (BIND) [PMID 15616580]; H4C16 (BIND) [PMID 15616580]; H4C2 (BIND) [PMID 15616580]; H4C3 (BIND) [PMID 15616580]; H4C4 (BIND) [PMID 15616580]; H4C5 (BIND) [PMID 15616580]; H4C6 (BIND) [PMID 15616580]; H4C8 (BIND) [PMID 15616580]; H4C9 (BIND) [PMID 15616580]; HRAS (IntAct/BioGRID) [PMID 30194290, 30442766, 30639242].
CDCA3 interacts with HSD3B7 (BioGRID) [PMID 34079125]; IFITM1 (BioGRID) [PMID 34709727]; IFITM3 (BioGRID) [PMID 34709727]; IGF1R (IntAct/BioGRID) [PMID 35384245]; INSR (IntAct/BioGRID) [PMID 35384245]; JUN (BIND) [PMID 15546613]; KCNK3 (IntAct) [PMID 36012204]; KMT2A (BIND) [PMID 15960974]; KRAS (IntAct/BioGRID) [PMID 30194290, 30442766, 30639242, 34079125]; LAMP1 (IntAct/BioGRID) [PMID 29568061, 34079125]; LAMP2 (BioGRID) [PMID 34079125]; LAMP3 (BioGRID) [PMID 34079125]; LAMTOR1 (BioGRID) [PMID 34079125]; LAMTOR4 (BioGRID) [PMID 26186194]; LCK (BioGRID) [PMID 34079125]; LRRC59 (BioGRID) [PMID 34079125]; LTK (IntAct/BioGRID) [PMID 35384245]; LYN (BioGRID) [PMID 34079125]; MARCKS (BioGRID) [PMID 34079125]; MAVS (BioGRID) [PMID 32877691]; MGST3 (IntAct/BioGRID) [PMID 29568061]; MTCH2 (BioGRID) [PMID 32877691]; MYC (BIND) [PMID 12857727]; MYH4 (BioGRID) [PMID 33961781]; NAPA (IntAct) [PMID 28877994].
CDCA3 interacts with NAPG (IntAct) [PMID 28877994]; NCOR1 (BIND) [PMID 15531890]; NCOR2 (BIND) [PMID 15531890]; NMT1 (BioGRID) [PMID 26186194]; NRAS (IntAct/BioGRID) [PMID 30194290, 30442766, 30639242]; NRP1 (BioGRID) [PMID 34709727]; NTRK1 (IntAct/BioGRID) [PMID 35384245]; NTRK2 (IntAct/BioGRID) [PMID 35384245]; NTRK3 (IntAct/BioGRID) [PMID 35384245]; OCIAD1 (BioGRID) [PMID 32877691]; OCLN (BioGRID) [PMID 34079125]; PANX1 (BioGRID) [PMID 34079125]; PARD6B (IntAct/BioGRID) [PMID 26496610]; PCDHGC3 (IntAct/BioGRID) [PMID 28514442, 33961781]; PCM1 (BioGRID) [PMID 35384245]; PDGFRA (IntAct/BioGRID) [PMID 35384245]; PDGFRB (IntAct/BioGRID) [PMID 35384245]; PHGDH (IntAct) [PMID 28877994]; PITX1 (BIND) [PMID 15960973]; PLEKHA7 (IntAct) [PMID 28877994]; PLGRKT (IntAct/BioGRID) [PMID 29568061]; PLOD1 (BioGRID) [PMID 22939629]; PRKACA (BioGRID) [PMID 33957083]; PTPN11 (IntAct) [PMID 35384245]; PTRH2 (BioGRID) [PMID 29568061].
CDCA3 interacts with RAB11A (BioGRID) [PMID 34079125]; RAB2A (BioGRID) [PMID 34079125]; RAB35 (BioGRID) [PMID 34079125]; RAB3B (BioGRID) [PMID 34079125]; RAB4A (BioGRID) [PMID 34079125]; RAB5A (BioGRID) [PMID 34079125]; RAB5C (BioGRID) [PMID 34079125]; RAB7A (BioGRID) [PMID 34432599]; RAB9A (BioGRID) [PMID 34079125]; RAC1 (BioGRID) [PMID 31871319]; RAC3 (BioGRID) [PMID 31871319]; RBL2 (BIND) [PMID 15525513]; REEP5 (BioGRID) [PMID 34079125]; RET (IntAct/BioGRID) [PMID 35384245]; RHOA (BioGRID) [PMID 31871319]; RHOB (BioGRID) [PMID 31871319, 34079125]; RHOC (BioGRID) [PMID 31871319]; RHOD (BioGRID) [PMID 31871319]; RHOF (BioGRID) [PMID 31871319]; RHOG (BioGRID) [PMID 31871319]; RHOH (BioGRID) [PMID 31871319]; RHOJ (BioGRID) [PMID 31871319]; RHOQ (BioGRID) [PMID 31871319]; RHOT2 (BioGRID) [PMID 32877691]; RHOU (BioGRID) [PMID 31871319].
CDCA3 interacts with RMDN3 (BioGRID) [PMID 32877691]; RND3 (BioGRID) [PMID 31871319]; RNF43 (BioGRID) [PMID 34702444]; ROR2 (IntAct/BioGRID) [PMID 35384245]; RPN1 (IntAct) [PMID 28877994]; RPN2 (BioGRID) [PMID 34079125]; RPRD1B (IntAct) [PMID 28877994]; RPS6KA2 (BioGRID) [PMID 31678930]; RPSA (IntAct) [PMID 28877994]; RRBP1 (IntAct) [PMID 28877994]; RSPRY1 (IntAct) [PMID 28877994]; SAFB (IntAct) [PMID 28877994]; SCO1 (IntAct/BioGRID) [PMID 29568061]; SDC1 (BioGRID) [PMID 33961781]; SDC4 (IntAct) [PMID 28877994]; SEC13 (IntAct) [PMID 28877994]; SEC23A (IntAct) [PMID 28877994]; SEC23B (IntAct) [PMID 28877994]; SEC24C (IntAct) [PMID 28877994]; SEC61B (BioGRID) [PMID 32788342, 34079125]; SEC62 (BioGRID) [PMID 34079125]; SEH1L (IntAct) [PMID 28877994]; SEMA7A (IntAct) [PMID 28877994]; SEPHS1 (IntAct) [PMID 28877994]; SEPTIN2 (IntAct) [PMID 28877994].
CDCA3 interacts with SEPTIN7 (IntAct) [PMID 28877994]; SERPINH1 (IntAct) [PMID 28877994]; SET (IntAct) [PMID 28877994]; SETD1A (IntAct) [PMID 28877994]; SF1 (IntAct) [PMID 28877994]; SFPQ (IntAct) [PMID 28877994]; SFXN1 (IntAct/BioGRID) [PMID 29568061, 34079125]; SGF29 (IntAct) [PMID 28877994]; SGTA (IntAct) [PMID 28877994]; SH3GL1 (IntAct) [PMID 28877994]; SH3KBP1 (IntAct) [PMID 28877994]; SHKBP1 (IntAct) [PMID 28877994]; SIPA1L3 (IntAct) [PMID 28877994]; SKP1 (IntAct/BioGRID/HPRD) [PMID 12679038, 15070733, 19159283]; SLBP (IntAct) [PMID 28877994]; SLC25A12 (BioGRID) [PMID 32877691]; SLC25A41 (BioGRID) [PMID 33961781]; SLC25A51 (BioGRID) [PMID 32877691]; SMARCA4 (BIND) [PMID 15616580]; SMARCA5 (BIND) [PMID 15616580]; SMN1 (IntAct) [PMID 28877994]; SMN2 (IntAct) [PMID 28877994]; SMTN (IntAct) [PMID 28877994]; SNRNP70 (IntAct) [PMID 28877994]; SNW1 (IntAct) [PMID 28877994].
CDCA3 interacts with SNX9 (IntAct) [PMID 28877994]; SORBS1 (IntAct) [PMID 28877994]; SORBS2 (IntAct) [PMID 28877994]; SP1 (BIND) [PMID 15550242]; SPINT1 (IntAct) [PMID 28877994]; SPTAN1 (IntAct) [PMID 28877994]; SPTBN1 (IntAct) [PMID 28877994]; SQSTM1 (IntAct) [PMID 28877994]; SRC (IntAct) [PMID 28877994]; SRRM2 (IntAct) [PMID 28877994]; SRRT (IntAct) [PMID 28877994]; SSR1 (IntAct) [PMID 28877994]; SSRP1 (BIND) [PMID 15616580]; ST7 (BioGRID) [PMID 29395067]; STAT5A (BIND) [PMID 15735688]; STIM1 (BioGRID) [PMID 34079125]; STOML2 (IntAct) [PMID 28877994]; STON2 (IntAct) [PMID 28877994]; STT3B (IntAct) [PMID 35384245]; STX4 (BioGRID) [PMID 34079125]; STX6 (BioGRID) [PMID 34079125]; STX7 (BioGRID) [PMID 34079125]; STYK1 (IntAct/BioGRID) [PMID 35384245]; SYVN1 (BioGRID) [PMID 31056421]; TGOLN2 (IntAct/BioGRID) [PMID 29568061].
CDCA3 interacts with TIMM29 (BioGRID) [PMID 32877691]; TMEM17 (IntAct/BioGRID) [PMID 26638075]; TMEM185A (BioGRID) [PMID 33961781]; TMEM216 (IntAct/BioGRID) [PMID 26638075]; TMPO (BioGRID) [PMID 34079125]; TMPRSS11B (BioGRID) [PMID 34709727]; TMT1A (BioGRID) [PMID 34079125]; TOMM20 (IntAct/BioGRID) [PMID 29568061]; TOMM22 (IntAct/BioGRID) [PMID 29568061]; TP53 (BIND) [PMID 15735750, 15897882, 16009130]; TRAF1 (IntAct/BioGRID) [PMID 25416956, 32296183]; TRAF2 (IntAct/BioGRID/HPRD) [PMID 16189514, 25416956, 32296183]; TYRO3 (BioGRID) [PMID 35384245]; WEE1 (BioGRID/HPRD) [PMID 12679038]; ZFPL1 (BioGRID) [PMID 34079125]; ZRANB1 (BioGRID) [PMID 35944360].